glaucoma 1, open angle, F
Homo sapiens, GenCC gene-disease validity submissions

Identifier: MONDO:0011311

Genes (1):
- ASB10 (ankyrin repeat and SOCS box containing 10): limited (autosomal dominant, ClinGen) PMID:22156576 PMID:23901248; limited (unknown, Labcorp Genetics (formerly Invitae)) PMID:22156576 PMID:22798626; limited (autosomal dominant, PanelApp Australia) PMID:22156576 PMID:26713451
